Curated Gene Ontology annotations of one organism
Evidence codes: ISS sequence or structural similarity

mitochondrial inner membrane (cellular component, GO:0005743)
- MT-CYB (Cytochrome b): located in, ISS

Organism: Otomops martiensseni
